Structure: larval abdominal segment 1
Species: Drosophila melanogaster
Database: Alliance of Genome Resources curated wild-type expression
Description: Any abdominal segment 1 of the larva.
Identifier: FBbt:00001748
Parent terms: is a abdominal segment 1; is a larval abdominal segment A1-7
Child terms with annotated genes: embryonic/larval abdominal 1 intrasegmental apodeme 1 (1); embryonic/larval abdominal 1 intrasegmental apodeme 2 (1); abdominal 1 larval oenocyte group (1); abdominal 1 lateral pentascolopidial chordotonal organ lch5 (2); hypodermal muscle of larval abdominal 1 (9)

Genes expressed here (1):
- eve (even skipped): (first instar larval stage, immunohistochemistry) PMID:26439528

Further genes annotated to more specific terms (13):
- slou (slouch)
- htl (heartless)
- Tl (Toll)
- nSyb (neuronal Synaptobrevin)
- cora (coracle)
- dpp (decapentaplegic)
- Con (Connectin)
- vvl (ventral veins lacking)
- ap (apterous)
- nau (nautilus)
- Ptx1 (Ptx1)
- alien (alien)
- pros (prospero)
